PAQosome
Homo sapiens, HGNC gene groups

References: PMID:29203338.

Identifier: HGNC group 3635
Child terms with annotated genes: R2TP complex (4); Prefoldin-like complex (7)

R2TP complex (4):
- RUVBL2 (RuvB like AAA ATPase 2)
- RUVBL1 (RuvB like AAA ATPase 1)
- PIH1D1 (PIH1 domain containing 1)
- RPAP3 (RNA polymerase II associated protein 3)

Prefoldin-like complex (7):
- ASDURF (ASNSD1 upstream open reading frame)
- DNAAF10 (dynein axonemal assembly factor 10)
- PDRG1 (p53 and DNA damage regulated 1)
- PFDN2 (prefoldin subunit 2)
- PFDN6 (prefoldin subunit 6)
- URI1 (URI1 prefoldin like chaperone)
- UXT (ubiquitously expressed prefoldin like chaperone)
